# oxidoreductase activity, acting on the aldehyde or oxo group of donors, NAD or NADP as acceptor

Organism: Pseudomonas aeruginosa PAO1
Source: Gene Ontology annotations
Aspect: molecular function
Evidence codes: IBA biological aspect of ancestor; IEA electronic annotation

Catalysis of an oxidation-reduction (redox) reaction in which an aldehyde or ketone (oxo) group acts as a hydrogen or electron donor and reduces NAD or NADP.

Genes annotated directly (1):
- hpcC (5-carboxy-2-hydroxymuconate semialdehyde dehydrogenase): enables, IBA

Genes annotated directly: enables, IEA (12):
argC asd PA2217 PA3116 PA2323 davD PA3001 epd PA1253 PA0366 gap PA4899

Further genes annotated to more specific terms (23):
- adhC (alcohol dehydrogenase)
- aruD (N-succinylglutamate 5-semialdehyde dehydrogenase)
- betA (choline dehydrogenase)
- betB (betaine aldehyde dehydrogenase)
- exaC (NAD+ dependent aldehyde dehydrogenase ExaC)
- fdhA (glutathione-independent formaldehyde dehydrogenase)
- hemA (glutamyl-tRNA reductase)
- mmsA (methylmalonate-semialdehyde dehydrogenase)
- PA0130 (3-oxopropanoate dehydrogenase)
- PA0219 (aldehyde dehydrogenase)
- PA0747 (aldehyde dehydrogenase)
- PA1027 (aldehyde dehydrogenase)
- PA2125 (aldehyde dehydrogenase)
- PA3504 (aldehyde dehydrogenase)
- PA4022 (aldehyde dehydrogenase)
- PA4073 (aldehyde dehydrogenase)
- PA4189 (aldehyde dehydrogenase)
- PA4631 (hypothetical protein)
- PA5312 (aldehyde dehydrogenase)
- PA5343 (hypothetical protein)
- proA (gamma-glutamyl phosphate reductase)
- putA (bifunctional proline dehydrogenase/pyrroline-5-carboxylate dehydrogenase)
- wbpK (NAD-dependent epimerase/dehydratase)

Identifier: GO:0016620
Parent terms: is a oxidoreductase activity, acting on the aldehyde or oxo group of donors
Child terms with annotated genes: N-acetyl-gamma-glutamyl-phosphate reductase (NADP+) activity (1); aldehyde dehydrogenase [NAD(P)+] activity (24); aspartate-semialdehyde dehydrogenase (NADP+) activity (2); glutamate-5-semialdehyde dehydrogenase (NADP+) activity (1); methylmalonate-semialdehyde dehydrogenase (acylating, NAD+) activity (3); glutamyl-tRNA reductase (NADP+) activity (1); succinate-semialdehyde dehydrogenase [NAD(P)+] activity (1); glyceraldehyde-3-phosphate dehydrogenase (phosphorylating, [NAD(P)+] ) activity (3); erythrose-4-phosphate dehydrogenase (NAD+) activity (1)
